# REST (RE1 silencing transcription factor)

Organism: Homo sapiens
Source: ChEA3 tissue library, ovary
Content: genes co-expressed with the factor in samples of this tissue

Co-expressed genes (300):
PRKCI, KLHL24, PLCG2, ZNF148, DDX6, TBL1XR1, BIRC6, ALG10B, MOB1A, SFT2D2, ZBTB10, XIAP, SLC34A2, ZMYM4, ZNF322, ZNF770, PCMTD2, GTF2I, ZBTB44, DYRK2, GLRX5, STAG2, PPP4R2, MBOAT1, AFTPH,
PHC3, PLLP, ESR1, ZBTB41, VCPIP1, ZNF623, CREB1, PIK3CA, ATF7IP, ZNF518A, PARP14, PHIP, MFN1, ZNF737, PCMTD1, PURB, TP53INP1, ZNF800, ZMYM2, CLOCK, KRIT1, PATJ, RIF1, CMTM6, ZNF33A,
SKIL, EFCAB14, DENND11, BMPR2, UBR2, KCTD12, SP3, CCNG2, ZNF292, TMEM260, SERP1, GOLM2, ZNF644, TIA1, EIF2AK2, NRSN1, ZBTB33, XPO1, EPC1, ADNP, RNF152, ZNF664, ZYG11B, SLC30A6, SPAST,
MOB1B, RICTOR, HIPK3, DCUN1D1, DPY19L4, TMEM106B, SIX4, ZNF354B, UBN2, AHR, LPP, RALGAPB, ANKIB1, FEM1B, TMEM165, ZDHHC20, MPP7, IRF2BP2, PPP1R9A, SPON1, ACAP2, ATP2B4, PPEF2, ASXL2, SMAD2,
STON2, IGFBP2, ZNF91, SORT1, H4C6, ZNF626, SACK1A, FGD4, H1-3, ZNF217, SCAI, ZNF680, EPM2AIP1, IQGAP1, MSL2, XPR1, FBXO21, ZNF451, RBBP4, ATL2, EXOC4, PPM1A, FZD3, AVL9, MAN1A2,
SCAF11, COP1, WASL, PUM1, DTX3L, APPL1, CCDC6, ZNF254, RBM12B, MAGT1, ADD3, PUM2, CEP68, FHIP2A, DNAJC10, MTND2P2, RNF150, THADA, CTNNB1, ADGRA3, PLXDC2, GPBP1L1, SLC33A1, PIAS2, ARHGAP5,
NCKAP1, FBXO34, FAM8A1, ZC3H11A, LMAN1, LRRC58, SOS1, ZNF107, ITGB8, HBP1, AHNAK, NR1D2, SF3B1, RLIM, ATM, BEND7, KMT2C, ZNF146, LYPD1, LY75, RAB22A, VPS13D, ATOSA, KDM3B, BLOC1S6,
PBRM1, SPG11, EDEM3, FNIP1, OMA1, CP, AKAP9, CAND1, ZNF24, FRS2, PPP4R3B, H1-2, KANSL1L, ZNF708, SYNE2, GTF2A1, MORC3, ARL5A, ENPP4, BMPR1A, ZNF252P, RIMBP3C, MTND5P26, NNT, THNSL1,
STK38L, PTPN4, RASSF9, CHL1, DSG2, BICD1, IL13RA1, TMEM248, DDI2, ANKRD6, LMBRD2, ERBB4, MAP3K1, IFT70B, ST8SIA4, MTATP6P19, FBXL3, ZNF543, PIK3C2A, ST6GAL1, ZNF260, SULF1, KIDINS220, ESRP1, ZKSCAN1,
OSBPL10, PREPL, RCN2, ZNF253, CREBRF, ASH1L, SH3YL1, YIPF4, AP000769.1, CUL5, B3GNT2, EXOC1, LMBR1, LRBA, FBXL4, USP28, ZMYM1, ZBED6, HSPE1P13, ZFX, ATP2B1, ATXN7L3B, AC003989.3, NSD1, ZNF808,
OXR1, TMEM33, LNPEP, MYO5C, PNRC1, TC2N, MAP3K2, TOMM70, PEX1, NPAT, ZNF250, TRIM38, LIFR, SLC38A2, ICE1, ERBB3, PIK3R4, ZNF704, SLC25A36, MON2, PCNP, ARID2, AFF4, TM9SF2, ZNF43,
KIAA1328, SLC5A3, TCP11L2, VPS13C, RHOQ, DMXL1, MAP9, NIPBL, AGO3, UBXN7, CPNE3, DIPK2A, MGA, FRMD4B, ZNF709, PARP9, CCNT2, VEZF1, MSLN, SLC38A1, TRUB1, ZNF506, MRPL42, SESN3, UBE2H
